Neurotransmitter Clearance In The Synaptic Cleft
Homo sapiens, Harmonizome dataset Reactome Pathways

Link: http://www.reactome.org/PathwayBrowser/#/R-HSA-112311
Set type: pathway
Association: protein-pathway associations from curated pathways
Measurement: association by literature curation

Genes (8):
- ALDH2 (aldehyde dehydrogenase 2 family member)
- MAOA (monoamine oxidase A)
- SLC22A2 (solute carrier family 22 member 2)
- SLC22A1 (solute carrier family 22 member 1)
- BCHE (butyrylcholinesterase)
- COMT (catechol-O-methyltransferase)
- ACHE (acetylcholinesterase (Yt blood group))
- SLC6A3 (solute carrier family 6 member 3)
